Organism: Gallus gallus
Source: Gene Ontology annotations
Aspect: biological process
Evidence codes: IEA electronic annotation

Genes annotated directly (3):
- EREG (epiregulin): involved in, IEA
- DDX5 (DEAD-box helicase 5): involved in, IEA
- HIPK3 (homeodomain interacting protein kinase 3): involved in, IEA

Further genes annotated to more specific terms (21):
ATF2 ATF4 MED1 NFKBIZ NR1H3 PPP1R36 RARA RXRA TAF10 TAF2 TAF3 TAF4 TAF4B TAF7 TAF8 TAF9 TBP TFCP2 THRA VDR ZIC3

GO term: mRNA transcription
The cellular synthesis of messenger RNA (mRNA) from a DNA template.
Identifier: GO:0009299
Synonyms: cellular mRNA transcription
Parent terms: is a DNA-templated transcription; is a mRNA metabolic process
Child terms with annotated genes: mRNA transcription by RNA polymerase II (21)
